Organism: Homo sapiens
Source: DSigDB
Evidence: approved drug, PubChem bioassay activity

Targets (41):
- ABL1 (ABL proto-oncogene 1, non-receptor tyrosine kinase)
- ACP1 (acid phosphatase 1)
- ARNT (aryl hydrocarbon receptor nuclear translocator)
- BAZ2B (bromodomain adjacent to zinc finger domain 2B): Potency 2.8184 uM
- BCL2L1 (BCL2 like 1)
- CACNA1H (calcium voltage-gated channel subunit alpha1 H)
- CBX1 (chromobox 1): Potency 3.9811 uM
- CTDSP1 (CTD small phosphatase 1)
- DNMT1 (DNA methyltransferase 1)
- EIF4G1 (eukaryotic translation initiation factor 4 gamma 1)
- EIF4H (eukaryotic translation initiation factor 4H)
- FEN1 (flap structure-specific endonuclease 1): Potency 11.2202 uM
- GLS (glutaminase): Potency 7.0795 uM
- GSTO1 (glutathione S-transferase omega 1)
- HIF1A (hypoxia inducible factor 1 subunit alpha): Potency 7.9433 uM
- HTT (huntingtin)
- KAT2A (lysine acetyltransferase 2A): Potency 28.1838 uM
- MAPT (microtubule associated protein tau): Potency 6.3096 uM; Potency 11.2202 uM
- MCL1 (MCL1 apoptosis regulator, BCL2 family member)
- MPI (mannose phosphate isomerase)
- PABPC1 (poly(A) binding protein cytoplasmic 1)
- PAFAH1B2 (platelet activating factor acetylhydrolase 1b catalytic subunit 2)
- PAFAH1B3 (platelet activating factor acetylhydrolase 1b catalytic subunit 3)
- PAFAH2 (platelet activating factor acetylhydrolase 2)
- PIP4K2A (phosphatidylinositol-5-phosphate 4-kinase type 2 alpha)
- PLA2G7 (phospholipase A2 group VII)
- PLK1 (polo like kinase 1): Potency 5.3233 uM
- POLB (DNA polymerase beta): Potency 2.8184 uM
- POLH (DNA polymerase eta): Potency 3.9811 uM
- POLK (DNA polymerase kappa): Potency 2.8184 uM
- PPP1CA (protein phosphatase 1 catalytic subunit alpha)
- RIN1 (Ras and Rab interactor 1)
- SOD1 (superoxide dismutase 1)
- SUMO1 (small ubiquitin like modifier 1)
- TACC3 (transforming acidic coiled-coil containing protein 3)
- THRB (thyroid hormone receptor beta): Potency 15.8489 uM
- TNNC1 (troponin C1, slow skeletal and cardiac type)
- TNNI3 (troponin I3, cardiac type)
- TNNT2 (troponin T2, cardiac type)
- VCP (valosin containing protein)
- WRN (WRN RecQ like helicase): Potency 19.9526 uM

Compound: oxytetracycline
